duodenum disease
Drosophila melanogaster, Alliance of Genome Resources disease annotations

An intestinal disease that is located in the duodenum.

Identifier: DOID:4072
Synonyms: duodenal disease; duodenal diseases; duodenum disorder
Parent terms: is a intestinal disease
Child terms with annotated genes: peptic ulcer disease (56); Duodenal Neoplasms (2)
Evidence codes: IEA electronic annotation

Associated genes (1):
- TrpA1 (Transient receptor potential cation channel A1): implicated via orthology, IEA based on Trpa1 (Rno)

Further genes annotated to more specific terms (58):
- CG33178 (uncharacterized protein)
- Spn28F (Serpin 28F)
- foxo (forkhead box, sub-group O)
- Hr96 (Hormone receptor-like in 96)
- Adh (Alcohol dehydrogenase)
- Cat (Catalase)
- Spn27A (Serpin 27A)
- Stat92E (Signal-transducer and activator of transcription protein at 92E)
- Tg (Transglutaminase)
- Cyp303a1 (Cytochrome P450 303a1)
- Cyp18a1 (Cytochrome P450 18a1)
- Cyp305a1 (Cytochrome P450 305a1)
- Irp-1B (Iron regulatory protein 1B)
- CG7497 (uncharacterized protein)
- Hml (Hemolectin)
- Spn43Aa (Serpin 43Aa)
- Dcp-1 (Death caspase-1)
- Spn38F (Serpin 38F)
- CatB (Catalase B)
- Spn42Dc (Serpin 42Dc)
- Egfr (Epidermal growth factor receptor)
- Spn55B (Serpin 55B)
- Adhr (Adh-related)
- Spn28B (Serpin 28B)
- Decay (Death executioner caspase related to Apopain/Yama)
- Irp-1A (Iron regulatory protein 1A)
- Spn53F (Serpin 53F)
- InR (Insulin-like receptor)
- Nos (Nitric oxide synthase)
- Spn88Eb (Serpin 88Eb)
- Mnn1 (Menin 1)
- CG18814 (uncharacterized protein)
- Timp (Tissue inhibitor of metalloproteases)
- CG3556 (uncharacterized protein)
- Spn47C (Serpin 47C)
- Idua (alpha-L-iduronidase)
- Cyp304a1 (Cytochrome P450 304a1)
- nan (nanchung)
- Mp (Multiplexin)
- kay (kayak)
- Prosbeta1 (Proteasome beta1 subunit)
- Spn28Da (Serpin 28Da)
- CG33177 (uncharacterized protein)
- dpp (decapentaplegic)
- Pdh (Photoreceptor dehydrogenase)
- Ho (Heme oxygenase)
- PolE1 (DNA polymerase epsilon subunit 1)
- Spn88Ea (Serpin 88Ea)
- Mgstl (Microsomal glutathione S-transferase-like)
- Spn31A (Serpin 31A)
- nec (necrotic)
- Spn42Dd (Serpin 42Dd)
- rl (rolled)
- Mvl (Malvolio)
- Drice (Death related ICE-like caspase)
- Fbp2 (Fat body protein 2)
- CG4842 (uncharacterized protein)
- pyd (polychaetoid)
